Gene set: PMC5504824-12918 2017 442 MOESM2 ESM.xls-ELP complex-Elp1 Elp3 NR5A1
Species: Homo sapiens
Database: Enrichr library Rummagene transcription factors
Study: PMC5504824
Set type: gene sets mined from supplementary tables of open-access papers
Resource: https://rummagene.com/

Genes (15):
- ATXN7 (ataxin 7)
- DPH3 (diphthamide biosynthesis 3)
- DPH3P1 (diphthamide biosynthesis 3 pseudogene 1)
- ELP2 (elongator acetyltransferase complex subunit 2)
- ELP4 (elongator acetyltransferase complex subunit 4)
- ELP5 (elongator acetyltransferase complex subunit 5)
- ELP6 (elongator acetyltransferase complex subunit 6)
- ENG (endoglin)
- KAT2A (lysine acetyltransferase 2A)
- KTI12 (KTI12 chromatin associated homolog)
- RO60 (Ro60, Y RNA binding protein)
- TAF9 (TATA-box binding protein associated factor 9)
- TRIM21 (tripartite motif containing 21)
- VPS39 (VPS39 subunit of HOPS complex)
- XPO1 (exportin 1)
